# hypoxanthine biosynthetic process (GO:0046101)

Organism: Homo sapiens
Source: miEAA, GO Annotations indirect mature

microRNAs (45):
hsa-let-7b-5p, hsa-miR-1227-3p, hsa-miR-124-3p, hsa-miR-1247-3p, hsa-miR-15b-5p, hsa-miR-25-3p, hsa-miR-25-5p, hsa-miR-32-5p, hsa-miR-34b-3p, hsa-miR-3614-5p, hsa-miR-363-3p, hsa-miR-3665, hsa-miR-367-3p, hsa-miR-3689d, hsa-miR-376a-5p, hsa-miR-377-5p, hsa-miR-4252, hsa-miR-4266, hsa-miR-4497, hsa-miR-455-3p, hsa-miR-4695-5p, hsa-miR-4779, hsa-miR-4786-3p, hsa-miR-4793-3p, hsa-miR-484,
hsa-miR-500a-3p, hsa-miR-561-5p, hsa-miR-5700, hsa-miR-6086, hsa-miR-6134, hsa-miR-6499-3p, hsa-miR-6500-3p, hsa-miR-6516-5p, hsa-miR-657, hsa-miR-658, hsa-miR-671-5p, hsa-miR-6807-5p, hsa-miR-6830-5p, hsa-miR-6851-5p, hsa-miR-6880-5p, hsa-miR-767-5p, hsa-miR-7703, hsa-miR-7847-3p, hsa-miR-92a-3p, hsa-miR-92b-3p
